Organism: Drosophila melanogaster
Source: Alliance of Genome Resources disease annotations
Evidence codes: IEA electronic annotation

Associated genes (1):
- CG6938 (uncharacterized protein): implicated via orthology, IEA based on ANO5 (Hsa), Ano5 (Mmu)

Disease: autosomal recessive limb-girdle muscular dystrophy type 2L
An autosomal recessive limb-girdle muscular dystrophy that has material basis in homozygous or compound heterozygous mutation in the ANO5 gene on chromosome 11p14.
Identifier: DOID:0110284
Synonyms: anoctaminopathy; LGMD2L; limb-girdle muscular dystrophy type 2L
Parent terms: is a autosomal recessive limb-girdle muscular dystrophy
